GO term: embryonic forelimb morphogenesis
Species: Sus scrofa
Database: Gene Ontology annotations
Description: The process, occurring in the embryo, by which the anatomical structures of the forelimb are generated and organized. The forelimbs are the front limbs of an animal, e.g. the arms of a human.
Identifier: GO:0035115
Parent terms: is a embryonic limb morphogenesis; is a forelimb morphogenesis
Aspect: biological process
Evidence codes: IEA electronic annotation

Genes annotated directly: involved in, IEA (5):
- CACNA1C (calcium voltage-gated channel subunit alpha1 C)
- NIPBL (NIPBL cohesin loading factor)
- OSR1 (odd-skipped related transcription factor 1)
- TBX5 (T-box transcription factor 5)
- WNT7A (Wnt family member 7A)
